microRNA set: protein maturation by protein folding (GO:0022417)
Species: Mus musculus
Database: miEAA, GO Annotations indirect mature

microRNAs (3):
mmu-miR-3062-5p mmu-miR-26a-5p mmu-miR-7b-5p
